Set: aggregation
Organism: Homo sapiens
Source: Harmonizome dataset Phosphosite Textmining Biological Term Annotations
Set type: biological term
Association: protein-biological term associations by occurrence of biological term in abstracts of publications describing phosphosite on protein
Measurement: association by text-mining

Genes (87):
- PECAM1 (platelet and endothelial cell adhesion molecule 1)
- PPP1R12A (protein phosphatase 1 regulatory subunit 12A)
- PLCG1 (phospholipase C gamma 1)
- CORO1B (coronin 1B)
- NOS3 (nitric oxide synthase 3)
- MAPT (microtubule associated protein tau)
- LAT2 (linker for activation of T cells family member 2)
- JAK2 (Janus kinase 2)
- SSH1 (slingshot protein phosphatase 1)
- GP1BB (glycoprotein Ib platelet subunit beta)
- ICAM3 (intercellular adhesion molecule 3)
- CASS4 (Cas scaffold protein family member 4)
- SOD1 (superoxide dismutase 1)
- STAT1 (signal transducer and activator of transcription 1)
- RAP1GAP2 (RAP1 GTPase activating protein 2)
- HSPB6 (heat shock protein family B (small) member 6)
- ESR1 (estrogen receptor 1)
- PTK2B (protein tyrosine kinase 2 beta)
- SRSF1 (serine and arginine rich splicing factor 1)
- PTPN6 (protein tyrosine phosphatase non-receptor type 6)
- PFN1 (profilin 1)
- P2RY1 (purinergic receptor P2Y1)
- ANXA2 (annexin A2)
- PSEN2 (presenilin 2)
- ITGB3 (integrin subunit beta 3)
- PRKCH (protein kinase C eta)
- DAPP1 (dual adaptor of phosphotyrosine and 3-phosphoinositides 1)
- DDR1 (discoidin domain receptor tyrosine kinase 1)
- TP53BP1 (tumor protein p53 binding protein 1)
- TARDBP (TAR DNA binding protein)
- PRKD2 (protein kinase D2)
- LRP6 (LDL receptor related protein 6)
- CRYAB (crystallin alpha B)
- SYK (spleen associated tyrosine kinase)
- TBXA2R (thromboxane A2 receptor)
- ATXN1 (ataxin 1)
- LCK (LCK proto-oncogene, Src family tyrosine kinase)
- MAPK3 (mitogen-activated protein kinase 3)
- EPHB1 (EPH receptor B1)
- SNCAIP (synuclein alpha interacting protein)
- PRKCG (protein kinase C gamma)
- MS4A2 (membrane spanning 4-domains A2)
- CD79A (CD79a molecule)
- TGFB1I1 (transforming growth factor beta 1 induced transcript 1)
- INPP5D (inositol polyphosphate-5-phosphatase D)
- SNCA (synuclein alpha)
- CFL1 (cofilin 1)
- ERBB2 (erb-b2 receptor tyrosine kinase 2)
- LIMK1 (LIM domain kinase 1)
- PLA2G4A (phospholipase A2 group IVA)
- ATXN3 (ataxin 3)
- SLC25A5 (solute carrier family 25 member 5)
- NBN (nibrin)
- RRAS (RAS related)
- APP (amyloid beta precursor protein)
- HTT (huntingtin)
- RASGRP2 (RAS guanyl releasing protein 2)
- LAT (linker for activation of T cells)
- TP53 (tumor protein p53)
- MAPK14 (mitogen-activated protein kinase 14)
- GSK3B (glycogen synthase kinase 3 beta)
- MPIG6B (megakaryocyte and platelet inhibitory receptor G6b)
- GSK3A (glycogen synthase kinase 3 alpha)
- VASP (vasodilator stimulated phosphoprotein)
- CD84 (CD84 molecule)
- CTTN (cortactin)
- GYS2 (glycogen synthase 2)
- GUCY1B1 (guanylate cyclase 1 soluble subunit beta 1)
- PXN (paxillin)
- EIF4ENIF1 (eukaryotic translation initiation factor 4E nuclear import factor 1)
- STIM1 (stromal interaction molecule 1)
- CORO1A (coronin 1A)
- SHC1 (SHC adaptor protein 1)
- H2AX (H2A.X variant histone)
- AKT1 (AKT serine/threonine kinase 1)
- MUSK (muscle associated receptor tyrosine kinase)
- PEAR1 (platelet endothelial aggregation receptor 1)
- PTPN18 (protein tyrosine phosphatase non-receptor type 18)
- ATM (ATM serine/threonine kinase)
- HSPB1 (heat shock protein family B (small) member 1)
- CDK5 (cyclin dependent kinase 5)
- SH3BP2 (SH3 domain binding protein 2)
- STAT3 (signal transducer and activator of transcription 3)
- MYL12B (myosin light chain 12B)
- PTK2 (protein tyrosine kinase 2)
- AVPR2 (arginine vasopressin receptor 2)
- MAPK1 (mitogen-activated protein kinase 1)
